Kat2a
Mus musculus, miEAA, TransmiR Transcription factors precursor

microRNAs (272):
mmu-mir-6952 mmu-mir-3083b mmu-mir-7029 mmu-mir-6236 mmu-mir-6541 mmu-mir-24-1 mmu-mir-1894 mmu-mir-7020 mmu-mir-6916 mmu-mir-361 mmu-mir-1958 mmu-mir-5621 mmu-mir-7049 mmu-mir-7055 mmu-mir-101b mmu-mir-12197 mmu-mir-686 mmu-mir-8114 mmu-mir-8105 mmu-mir-1291 mmu-mir-6958 mmu-mir-6975 mmu-mir-124-2 mmu-mir-6967-1 mmu-mir-7088
mmu-mir-7024 mmu-mir-1893 mmu-mir-6900 mmu-mir-6997 mmu-mir-1983 mmu-mir-6996 mmu-mir-22 mmu-mir-2861 mmu-mir-877 mmu-mir-128-1 mmu-mir-6955 mmu-mir-6971 mmu-mir-1938 mmu-mir-6943 mmu-mir-7116 mmu-mir-32 mmu-mir-695 mmu-mir-5615-1 mmu-mir-8111 mmu-mir-144 mmu-mir-12202 mmu-mir-6418 mmu-mir-706 mmu-mir-30e mmu-mir-697
mmu-mir-7036a mmu-mir-6921 mmu-mir-7026 mmu-mir-6965 mmu-mir-12201 mmu-mir-7053 mmu-mir-331 mmu-mir-6979 mmu-mir-7084 mmu-mir-6947 mmu-mir-1970c mmu-mir-6988 mmu-mir-5104b mmu-mir-1982 mmu-mir-5627 mmu-mir-7003 mmu-mir-6922 mmu-mir-5113 mmu-mir-124-3 mmu-mir-5100 mmu-mir-146b mmu-mir-6954 mmu-mir-5134 mmu-mir-7a-1 mmu-mir-6959
mmu-mir-8093 mmu-mir-7030 mmu-mir-6929 mmu-mir-7671 mmu-mir-7059 mmu-mir-7089 mmu-mir-1951 mmu-mir-3572 mmu-mir-7661 mmu-mir-7087 mmu-mir-1956 mmu-mir-7080 mmu-mir-106b mmu-mir-7064 mmu-mir-7646 mmu-mir-6898 mmu-mir-3473d mmu-mir-3473g mmu-mir-3101 mmu-mir-6516 mmu-mir-6902 mmu-mir-7032 mmu-mir-671 mmu-mir-1946b mmu-mir-3091
mmu-mir-7075 mmu-mir-6942 mmu-mir-707 mmu-mir-5122 mmu-mir-124-1 mmu-mir-7054 mmu-mir-7237 mmu-mir-5125 mmu-mir-7036b mmu-mir-3569 mmu-mir-3057 mmu-mir-1964 mmu-mir-16-2 mmu-mir-6371 mmu-mir-1955 mmu-mir-1945 mmu-mir-3618 mmu-mir-6986 mmu-mir-7648 mmu-mir-7037 mmu-mir-8103 mmu-mir-7069 mmu-mir-1934 mmu-mir-345 mmu-mir-3960
mmu-mir-5136 mmu-mir-7672 mmu-mir-702 mmu-mir-664 mmu-mir-6987 mmu-mir-7675 mmu-mir-505 mmu-mir-6928 mmu-mir-7219 mmu-mir-5103 mmu-mir-7082 mmu-mir-7046 mmu-mir-1192 mmu-mir-30c-1 mmu-mir-1898 mmu-mir-6935 mmu-mir-12192 mmu-mir-5619 mmu-mir-1967 mmu-mir-6933 mmu-mir-6930 mmu-mir-7021 mmu-mir-301a mmu-mir-142a mmu-mir-7674
mmu-mir-719 mmu-mir-709 mmu-mir-6967-2 mmu-mir-7091 mmu-mir-6936 mmu-mir-7028 mmu-mir-423 mmu-mir-7067 mmu-mir-101c mmu-mir-6931 mmu-mir-12185 mmu-mir-6345 mmu-mir-1950 mmu-mir-3077 mmu-mir-3084-2 mmu-mir-7119 mmu-mir-15b mmu-mir-3094 mmu-mir-6910 mmu-mir-207 mmu-mir-497b mmu-mir-7658 mmu-mir-1960 mmu-mir-6911 mmu-mir-7038
mmu-mir-6359 mmu-mir-7682 mmu-mir-7578 mmu-mir-6903 mmu-mir-103-1 mmu-mir-7654 mmu-mir-6970 mmu-mir-339 mmu-mir-7061 mmu-mir-3061 mmu-mir-27b mmu-mir-6905 mmu-mir-3098 mmu-mir-3069 mmu-mir-1930 mmu-mir-7670 mmu-mir-760 mmu-mir-7079 mmu-mir-6948 mmu-mir-3473e mmu-mir-23b mmu-mir-6897 mmu-mir-693 mmu-mir-6951 mmu-mir-7687
mmu-mir-5620 mmu-mir-6946 mmu-mir-6998 mmu-mir-148b mmu-mir-6546 mmu-mir-6992 mmu-mir-3084-1 mmu-mir-7073 mmu-mir-7042 mmu-mir-5133 mmu-mir-25 mmu-mir-1306 mmu-mir-8116 mmu-mir-7002 mmu-mir-8107 mmu-mir-6966 mmu-mir-12187 mmu-mir-7065 mmu-mir-6912 mmu-mir-6913 mmu-mir-7052 mmu-mir-8098 mmu-mir-93 mmu-mir-8094 mmu-mir-7667
mmu-mir-3066 mmu-mir-1970b mmu-mir-6924 mmu-mir-677 mmu-mir-7008 mmu-mir-713 mmu-mir-451a mmu-mir-7669 mmu-mir-698 mmu-mir-5622 mmu-mir-761 mmu-mir-6899 mmu-mir-7650 mmu-mir-7081 mmu-mir-3535 mmu-mir-5107 mmu-mir-7033 mmu-mir-5116 mmu-mir-186 mmu-mir-9769 mmu-mir-12188 mmu-mir-1929 mmu-mir-6984 mmu-mir-6907 mmu-mir-5121
mmu-mir-12191 mmu-mir-103-2 mmu-mir-320 mmu-mir-7068 mmu-mir-12193 mmu-mir-6960 mmu-mir-7663 mmu-mir-3062 mmu-mir-3064 mmu-mir-6399 mmu-mir-185 mmu-mir-1198 mmu-mir-8092 mmu-mir-3068 mmu-mir-6939 mmu-mir-343 mmu-mir-6926 mmu-mir-7090 mmu-mir-688 mmu-mir-8115 mmu-mir-7027 mmu-mir-7225
